GO term: negative regulation of GTPase activity
Species: Homo sapiens
Database: Gene Ontology annotations
Description: Any process that stops or reduces the rate of GTP hydrolysis by a GTPase.
Identifier: GO:0034260
Synonyms: down regulation of GTPase activity; down-regulation of GTPase activity; downregulation of GTPase activity; negative regulation of guanosinetriphosphatase activity
Parent terms: is a regulation of GTPase activity; is a negative regulation of biological process; is a negative regulation of hydrolase activity
Aspect: biological process
Evidence codes: IBA biological aspect of ancestor; IDA direct assay; IMP mutant phenotype; ISS sequence or structural similarity; TAS traceable author statement

Genes annotated directly (15):
- ARFGEF1 (ARF guanine nucleotide exchange factor 1): involved in, IDA PMID:15644318
- ARL2 (ARF like GTPase 2): involved in, IDA PMID:10831612
- DAB2IP (DAB2 interacting protein): involved in, ISS
- FICD (FIC domain protein adenylyltransferase): involved in, TAS PMID:19362538
- GPSM1 (G protein signaling modulator 1): involved in, IDA PMID:11024022
- KLRK1 (killer cell lectin like receptor K1): involved in, IDA PMID:22585739
- LRCH1 (leucine rich repeats and calponin homology domain containing 1): involved in, IDA PMID:28028151
- LRRK2 (leucine rich repeat kinase 2): acts upstream of or within, IDA PMID:22423108
- PLXNB3 (plexin B3): involved in, IMP (has input RAC1) PMID:20696765
- RASA4 (RAS p21 protein activator 4): involved in, IMP PMID:11448776; IDA PMID:12845332
- RCC2 (regulator of chromosome condensation 2): involved in, IMP (has input RAC1) PMID:25074804; ISS (has input UniProtKB:P63001; happens during substrate adhesion-dependent cell spreading; has input UniProtKB:P62331; happens during substrate adhesion-dependent cell spreading)
- RRP1B (ribosomal RNA processing 1B): involved in, ISS
- SH3BP4 (SH3 domain binding protein 4): involved in, IDA PMID:22575674; IBA
- TMED2 (transmembrane p24 trafficking protein 2): involved in, IDA PMID:10761932
- USP17L2 (ubiquitin specific peptidase 17 like family member 2): involved in, IDA PMID:19188362
